Organism: Mus musculus
Source: Enrichr library MGI Mammalian Phenotype 2017
Set type: genes associated with a phenotype

Genes (20):
Actb Apc Dkc1 Fzr1 Gpx7 Hprt1 Hras Bap1 Mcm4 Mdm2 Met Nbn Prdx1 Pten Rint1 Rnf8 S100a4 Smarca4 Stat1 Trim62

Set: MP:0001883 increased mammary adenocarcinoma incidence
